# ABalaapppap

Organism: Caenorhabditis elegans
Source: WormBase anatomy annotations

embryonic cell

Genes expressed here (3):
- egl-18 (Putative transcription factor egl-18): WBPaper00004833
- elt-6 (Transcription factor elt-6): WBPaper00004833
- hcp-3 (Histone H3-like centromeric protein hcp-3): uncertain, WBPaper00005281

Identifier: WBbt:0006266
Parent terms: is a apoptotic cell; is a embryonic cell
